Organism: Mus musculus
Source: Alliance of Genome Resources curated wild-type expression
Aspect: anatomical structure

Genes expressed here (4):
- Cxcl12 (C-X-C motif chemokine ligand 12): (TS21, RNA in situ) PMID:32319178
- Cytl1 (cytokine-like 1): (TS21, RNA in situ) PMID:15031101
- Sox9 (SRY (sex determining region Y)-box 9): (TS21, RNA in situ) PMID:9636074; (TS21, RNA in situ) PMID:18096605; 1 more
- Ngf (nerve growth factor): (TS21, immunohistochemistry) PMID:8907554

Structure: stapes pre-cartilage condensation
Identifier: EMAPA:17827
Parent terms: is a ossicle pre-cartilage condensation
